Organism: Candida albicans SC5314
Source: Gene Ontology annotations
Aspect: biological process
Evidence codes: IBA biological aspect of ancestor; ISS sequence or structural similarity

Genes annotated directly (2):
- DAL4 (allantoin permease): involved in, IBA
- XUT1 (Xut1p): acts upstream of or within, ISS PMID:16096268

Further genes annotated to more specific terms (3):
- FCY2 (Fcy2p)
- FCY21 (purine-cytosine permease)
- FUR4 (uracil permease)

GO term: nucleobase transport
The directed movement of a nucleobase, any nitrogenous base that is a constituent of a nucleoside, nucleotide, or nucleic acid, into, out of or within a cell, or between cells, by means of some agent such as a transporter or pore.
Identifier: GO:0015851
Synonyms: nucleobase transmembrane transport
Parent terms: is a nitrogen compound transport
Child terms with annotated genes: purine nucleobase transport (2); pyrimidine nucleobase transport (4)
